# KPNSI9S

Organism: Homo sapiens
Source: Harmonizome dataset CCLE Cell Line Gene Expression Profiles
Set type: cell line
Association: gene-cell line associations by differential expression of gene across cell lines
Measurement: gene expression by microarray

cell line derived from autonomic_ganglia (Cancer Cell Line Encyclopedia)

High expression (154):
HEATR1, NLGN4Y, CATSPERT, POLR1B, KALRN, LYPD6, KCNE1, PODNL1, TOR1AIP2, ST6GAL2, GPAM, RNF2, RPE65, ODR4, LOC642852, BDKRB1, THBS3, ST6GALNAC3, HAS1, CRISPLD1, SLIT2, C7, SLC17A2, PLN, LDHAL6A,
MRPS21, MYOCD, ST6GALNAC5, CIAO1, LAYN, FAM13C, ADGRA2, ABCA8, PTK7, SLC25A44, TBCE, FRG2C, VIP, C1D, EMILIN1, PFDN2, RUNX1T1, GASK1B, LOC154872, UNC50, TFB2M, MGC24103, LOC441601, CRYGD, ZNF112,
DKK2, RSPO3, GLI2, LINC00320, POPDC2, MMP2, LRRC17, LUM, CHSY3, MTR, ACTG2, ZBED8L, LYPD6B, LGI1, COLEC11, WDR86, UGGT1, FTSJ3, PHOX2A, LECT2, SSR2, FOXR2, CDH10, DISP1, EDIL3,
ANTXR1, PITX2, PTGIR, ANKRD45, NME7, GUCY1A1, CRABP2, GUCA1A, PCDH10, FAP, BNC2, CCDC181, ADAMTS9, RRP15, OLFML3, UTP25, HAND2-AS1, LRRN3, CETP, DNM3OS, GPBAR1, DCAF13, CRMA, HAND2, SYT9,
HTN1, PCDHB18P, HTN3, CTF1, PAPPA, FAM162B, CDC42SE1, ACVR2A, FBXL21P, RGL1, PCDHB5, WDR12, ZSCAN12P1, ZDBF2, MAB21L2, UBXN8, HPX, NID1, BDKRB2, IGSF1, C1orf54, DEGS1, MME, FDCSP, FKBP7,
PDE7B, LRRC4C, MDFI, GREM2, IARS2, TVP23A, TMX4, COPS9, TIMM17A, NAALAD2, SVIL, SETD4, PCOLCE, ZKSCAN7, POSTN, HS3ST3A1, AARSD1, NDN, TMCO1, RGS2, RGS5, ODAM, SVEP1, WDR3, FRZB,
FLRT2, EPHA3, NCAM2, PKD1L1-AS1

Low expression (233):
USP26, ATOH7, UMODL1-AS1, PITHD1, NEUROG2, ALDH3B2, PGR, JMJD8, CLYBL, VPS13D, HP1BP3, PLEKHM2, IFNA6, CROCC, DMRT2, EVC2, ATAD3A, LOC286083, CLEC7A, KCNH1, SRRM1, MTOR, LOC100505811, CEP85, ADH4,
FBXO42, DPP7, DHPS, IQCN, PSG9, CEP104, PRDM8, SFMBT1, NDE1, LMX1B, CD14, NFATC2IP, GARIN1B, ICMT, CST8, HOXD13, WDR24, ACAP3, INTS11, MINDY2, KIAA2013, PLA2G1B, VAPA, WDR83, OTUD3,
OR2W1, LYPD4, CHMP1B, DNAJC16, FAM238C, MFN2, CYP4F8, PRSS58, CFAP61, LEP, CYP46A1, ANKRD2, ABHD3, ACMSD, BLTP1, MGAM, AKR7A2, NAPG, GUCY1B2, SCGB2A2, TAFAZZIN, PEX10, ANKRD12, MIB2, KAAG1,
BLNK, SFTA2, TPRG1L, RALBP1, PI4K2B, FRAT2, C1orf159, HCRT, LOC401068, PSMG2, TEX35, CAPZA3, KLHDC9, LRRC3, BRSK2, RGL3, SH3GLB2, PHF12, ZGRF1, SPEN, TGM3, PPM1B, UBE4B, RELCH, AGO4,
ZNF852, NOC2L, SLC22A1, SYF2, TMEM50A, NADK, AA06, SLC46A2, ATP13A2, GJD3, RBBP8, ANKS4B, PLEKHS1, PDIK1L, ADCY4, OTUD5, PTPN5, ABCA17P, ARMC5, USP48, LOC375196, RMC1, TRBV25-1, CACUL1, MMP21,
GDPD3, CROCCP2, PANK4, NGF, IFNK, BRF1, UIMC1, NRGN, IGLV3-25, RGS9BP, SHISA6, SPMIP9, IL1RN, DVL1, PP14571, ALDH4A1, C20orf144, SSU72, TJP3, NSD1, KDM2A, MS4A7, CASP9, ATPAF2, DOT1L,
EFL1, LILRA4, DCAF11, TRBV24-1, NCF4, GRK2, SCGB1A1, RASD2, SPAG11B, NKX2-1-AS1, CD200R1, ATP6V1C2, PATL2, ASMT, FRAT1, HUWE1, IL25, GCHFR, AQP2, CAPN12, VPS9D1, MST1L, CEBPG, CSH1, PHF13,
METTL14, GPR61, SLC66A1, LOC100128751, PPP1R2, MT1X, NYX, ENO1, C3orf85, THOC6, ZFYVE19, CFAP47, LOC100128554, GPR156, SCNN1D, MB, ADPRH, DFFA, TRIM48, SDHB, CTTNBP2, KLRD1, MAD2L2, BNIPL, TRAJ41,
ATF6B, PRDM2, PPM1L, DHDDS, PPP2R2D, AKR7A3, MAP2K1, HNRNPUL2, ATP9B, CYB5R5, FLJ13224, ZBTB48, CABLES1, TSPAN16, AP1AR, MYOG, SAYSD1, PF4V1, PAPOLB, SLC9A2, ADPRHL1, PRICKLE3, RAPGEF1, E2F1, HCN2,
POLE, PDCD1, PPIP5K1, PDE6H, EZH1, PARP12, C4BPB, KANK1
